Organism: Homo sapiens
Source: Harmonizome dataset GeneRIF Biological Term Annotations
Set type: biological term
Association: gene-biological term associations from literature-supported statements describing functions of genes
Measurement: association by literature curation

Genes (244):
ABCB1, ACE, ACE2, ACTN1, ADAM10, ADAMTS13, ADCY3, ADD1, ADIPOQ, ADIPOR1, ADIPOR2, ADM, ADM2, ADORA2B, ADRB2, AGER, AGRN, AGT, AKR1B1, AKT2, ANGPT2, APOE, APOL1, ARHGEF4, B2M,
BCAR1, BMP7, BRAF, C3, C5, C5AR1, CALCA, CASP3, CCL2, CCN1, CCN2, CCR2, CCR7, CD14, CD151, CD2AP, CD34, CD80, CDH13, CEACAM1, CHGA, CLCN5, CLCNKA, CLIC5, CLU,
COL17A1, COL4A2, COL4A3, COL4A4, COL4A5, COQ2, CORIN, CP, CR1, CRP, CST3, CUBN, CX3CL1, CX3CR1, CXCL10, CXCL3, CXCR3, CXCR4, CYBA, DAG1, DDN, DEFB1, DGKE, DYSF, ECT2,
EDN1, ENO1, EPO, EXT1, EZR, F2R, FAF1, FASLG, FGB, FGF23, FLT1, GAS1, GDNF, GH1, GHRL, GIPR, GJA1, GNA12, GPC1, GPER1, GREM1, HAMP, HIF1A, HIP1, HMGB1,
HMOX1, HP, HPSE, HPX, ICAM1, IGF1, IGF2, IGFBP1, IGFBP3, IGHA1, IL11, IL18, IL18BP, IL6, ILK, INF2, IRS1, ITGA3, ITGA5, ITGA8, ITGB1, KCNA10, KCNMB1, KDR, KHDRBS3,
KIRREL1, KITLG, KL, KLF2, KPNA1, KPNA4, L1CAM, LAMA1, LAMA5, LAMB2, LAMP2, LCN2, LEP, LGALS3, LMX1B, LRRC7, MAPK1, MAPK3, MAPK7, MBL2, MET, MIR155, MIR192, MIR200C, MIR223,
MMP2, MMP9, MSLN, MTOR, NDST1, NES, NFASC, NFKB1, NOS1, NOS3, NOTCH1, NOTCH2, NOX4, NPHS1, NPHS2, NPPA, NPPB, OLFML2A, PDGFRB, PDLIM2, PECAM1, PGM1, PIK3CA, PKD2, PLCE1,
PLVAP, PON1, POSTN, PPP1R16B, PRKCD, PRL, PRTN3, PTGDS, PTGIR, PTH, PTK2B, PTX3, RAP1GAP, RETN, RIPK1, RPH3A, S100A4, S100A8, SDC1, SDC4, SERPINE1, SGK1, SLC12A3, SLC22A17, SLC22A8,
SLC4A1, SLC5A2, SLC7A1, SMAD3, SMAD6, SMAD7, SNAI1, SOCS3, SOD2, SOST, SP3, SPINK1, SPP1, STAT1, TACR1, TBX3, TEK, TF, TGFB1, THBD, THBS1, TLR9, TNF, TNFRSF12A, TNFSF12,
TRADD, TRAF2, TRPC6, TXN, UMOD, UNC13B, UTS2, UTS2B, UTS2R, VCAM1, VDR, VEGFA, VEGFC, VHL, VIM, VSIG4, VWF, WT1, WTIP

Set: glomerular
